Organism: Mus musculus
Source: TFLink, small- and large-scale evidence (part 1 of 2)

Targets (4716):
1600014C23Rik 1700056E22Rik 2010109A12Rik 2310009B15Rik 2310033P09Rik 2510039O18Rik 2810408A11Rik 4930404H24Rik 4930519P11Rik 4930524J08Rik 4930535I16Rik 4931422A03Rik 4933424G06Rik 4933427D14Rik 5730596B20Rik 6330409D20Rik 6430548M08Rik 6430550D23Rik 6820408C15Rik 9430015G10Rik 9530068E07Rik A330017A19Rik A530016L24Rik A730061H03Rik A830005F24Rik
A930002H24Rik A930004D18Rik AA474408 AA986860 Aacs Aagab Aak1 Aamdc Aamp Aasdhppt Aatk Abat Abca17 Abca2 Abca3 Abca8b Abcc1 Abcc3 Abcc4 Abcc9 Abcd2 Abcd3 Abce1 Abcg2 Abhd10
Abhd13 Abhd15 Abhd17b Abhd17c Abhd5 Abi1 Abi2 Abitram Abl1 Abl2 Abr Abracl Abtb1 Acaca Acad12 Acadl Acadm Acadsb Ace Acer2 Ache Acin1 Ackr3 Ackr5 Acot2
Acot7 Acp6 Acsf2 Acsl4 Acss1 Actb Actn1 Actn4 Actr10 Actr1b Actr3 Acvr1 Acvr1b Acvr1c Acvr2a Acy1 Acyp1 Adam11 Adam12 Adam17 Adamts1 Adamts16 Adamts18 Adamts2 Adamts3
Adamts4 Adamts6 Adamts7 Adamts9 Adamtsl2 Adamtsl5 Adar Adarb1 Adat1 Adck5 Adcy10 Adcy2 Adcy5 Add1 Add3 Adgra2 Adgra3 Adgrb1 Adgrb2 Adgre5 Adgrg1 Adgrg2 Adgrg6 Adgrl2 Adgrl3
Adora2a Adora2b Adprh Adra1b Adra2b Adss2 Aebp1 Aebp2 Afdn Aff1 Aff4 Afg3l1 Agap1 Agap3 Agbl5 Agfg2 Agl Ago1 Ago2 Agpat3 Agrn Agtpbp1 Ahcyl1 Ahcyl2 Ahdc1
Ahi1 Ahnak Ahsa2 Aifm1 Aifm2 Aifm3 Aig1 Aimp1 Ajuba Ak1 Ak4 Ak6 Ak8 Akap1 Akap11 Akap13 Akap7 Akirin1 Akna Akr1c19 Akt1 Akt1s1 Akt2 Akt3 Alad
Alcam Aldh1a2 Aldh1a3 Aldh7a1 Alg1 Alg6 Alg9 Alkbh5 Alms1 Alox12b Alpl Als2cl Amd1 Amer3 Amfr Amh Amhr2 Amigo2 Ammecr1 Amot Amotl2 Ampd2 Amph Amz2 Anapc1
Anapc10 Anapc15 Anapc16 Anapc5 Angptl2 Ank3 Ankfy1 Ankhd1 Ankle2 Ankrd12 Ankrd16 Ankrd24 Ankrd27 Ankrd28 Ankrd33b Ankrd35 Ankrd40 Ankrd9 Anks1 Anks1b Anks3 Anks6 Anln Ano10 Ano6
Ano8 Anp32a Anp32b Anpep Antxr2 Anxa2 Anxa4 Anxa9 Ap1g2 Ap1m1 Ap1s3 Ap4b1 Ap4m1 Ap4s1 Ap5b1 Ap5s1 Ap5z1 Apaf1 Apbb1 Apbb2 Apbb3 Apcdd1 Apeh Aph1a Api5
Aplp1 Apoh Appl2 Aprt Aqp5 Ar Arap1 Arap2 Arel1 Arf5 Arfgap1 Arfgef1 Arfip1 Arfrp1 Arhgap1 Arhgap11a Arhgap12 Arhgap20 Arhgap23 Arhgap24 Arhgap26 Arhgap27 Arhgap29 Arhgap32 Arhgap39
Arhgap45 Arhgap6 Arhgef1 Arhgef10 Arhgef11 Arhgef12 Arhgef19 Arhgef2 Arhgef26 Arhgef38 Arhgef5 Arhgef7 Arid1b Arid2 Arid3b Arid4a Arid4b Arid5a Ark2c Arl1 Arl16 Arl3 Arl5a Arl5b Arl6
Arl8a Arl8b Armc6 Armc7 Armc9 Armcx3 Armh1 Arnt Arnt2 Arpc1b Arpc5 Arpc5l Arrb1 Arrb2 Arrdc1 Arrdc3 Arsb Asap1 Asap2 Asap3 Asb1 Asb10 Asb15 Ascc1 Ascc3
Asf1a Ash1l Asic3 Asl Aspa Asph Asphd2 Atad1 Atad5 Atf1 Atf2 Atf3 Atf6 Atf7 Atf7ip Atg10 Atg13 Atg2a Atg2b Atg3 Atg4b Atg4c Atg7 Atl2 Atmin
Atn1 Atoh1 Atp10d Atp11a Atp11c Atp1a2 Atp1b1 Atp2b1 Atp2b4 Atp2c1 Atp5f1d Atp5if1 Atp5mc1 Atp6v0a1 Atp6v0c Atp6v1b2 Atp6v1c1 Atp6v1d Atp6v1f Atp6v1g2 Atp8a1 Atp8b1 Atp8b2 Atp8b5 Atp9b
Atpaf1 Atpaf2 Atr Atraid Atrn Atrnl1 Atxn1 Atxn1l Atxn2 Atxn2l Atxn7l1 Atxn7l2 AU040320 Aup1 Auts2 Avpi1 AW554918 Axin1 Axin2 Axl Azin1 B230217C12Rik B3galnt2 B3galt1 B3gat3
B3gnt8 B4galt5 B4galt7 Babam2 Bacc1 Bach1 Baiap2 Baiap2l1 Banp Baz2b BB014433 Bbc3 Bbof1 Bbx BC106179 Bcam Bcap29 Bcar1 Bcar3 Bcas3 Bcat1 Bcat2 Bckdhb Bcl2 Bcl2l11
Bcl2l2 Bcl3 Bcl7c Bcl9 Bcl9l Bcor Bcorl1 Bcs1l Bdh1 Bdp1 Bean1 Bend4 Bend5 Bet1l Bhlhe40 Bhlhe41 Bicd1 Bicd2 Bicdl1 Bicdl2 Bin1 Bin2 Birc2 Birc5 Birc6
Bivm Blmh Bloc1s6 Bltp1 Bltp3b Blvrb Bmi1 Bmp2 Bmp4 Bmp7 Bmp8a Bmpr1a Bmpr1b Bnc1 Bnc2 Bnip2 Bnip3 Bnip3l Boc Bod1 Bod1l Bok Bola2 Bola3 Boll
Bpnt2 Bptf Braf Brca2 Brd1 Brd10 Brd2 Brd3 Brd4 Brdt Brf1 Bri3 Bri3bp Bricd5 Brpf1 Brpf3 Brwd3 Bsg Btbd1 Btbd2 Btbd7 Btbd8 Btf3l4 Btrc Bub1b
Bud13 Bud23 C1ql1 C1qtnf1 C1qtnf7 C2cd5 Ca11 Ca14 Cab39l Cabin1 Cables2 Cachd1 Cacna1a Cacna1d Cacna1g Cacna1h Cacna2d1 Cacna2d2 Cacna2d3 Cacna2d4 Cacnb1 Cacnb3 Cacnb4 Cacng3 Cacng4
Cactin Cadm4 Cadps2 Cage1 Calcoco1 Cald1 Calm1 Calm2 Calm3 Calr3 Camk2d Camk2g Camk2n2 Camkk1 Camsap1 Camta1 Cand1 Cap1 Cap2 Capn1 Capn5 Capns1 Caprin1 Capza1 Capza2
Capzb Card10 Carm1 Carmil1 Carnmt1 Carns1 Cask Caskin2 Casp2 Casp3 Casp6 Casp7 Casp9 Cast Casz1 Catsper2 Cavin1 Cbarp Cbfb Cbl Cblb Cbln3 Cbr3 Cbx4 Cbx5
Cbx6 Cbx8 Ccdc102a Ccdc107 Ccdc112 Ccdc122 Ccdc136 Ccdc148 Ccdc149 Ccdc162 Ccdc171 Ccdc30 Ccdc40 Ccdc47 Ccdc50 Ccdc6 Ccdc74a Ccdc82 Ccdc85c Ccdc88a Ccdc88c Ccdc9 Ccdc92 Cchcr1 Ccl27a
Ccm2 Ccnd2 Ccnd3 Ccnf Ccng2 Ccnh Ccnl1 Ccno Ccnt2 Ccnyl1 Ccsap Ccser2 Cct4 Cct7 Cct8 Cd151 Cd200r3 Cd248 Cd24a Cd2ap Cd300a Cd320 Cd55 Cd63 Cd82
Cdan1 Cdc123 Cdc14a Cdc20 Cdc20b Cdc25b Cdc42bpa Cdc42bpg Cdc42ep3 Cdc42ep5 Cdc42se1 Cdc50a Cdca2 Cdh10 Cdh11 Cdh18 Cdh2 Cdh22 Cdh24 Cdh4 Cdh6 Cdh7 Cdhr1 Cdip1 Cdk12
Cdk13 Cdk14 Cdk17 Cdk19 Cdk2ap1 Cdk4 Cdk6 Cdk8 Cdkn1a Cdkn1c Cdkn2d Cdon Cdr2 Cds1 Cdsn Cdv3 Cdyl Cdyl2 Cebpg Cecr2 Celf2 Celsr1 Cemip Cenatac Cenpb
Cenpc1 Cenpk Cenpo Cenpp Cenpu Cep104 Cep112 Cep120 Cep131 Cep290 Cep295nl Cep350 Cep41 Cep70 Cep78 Cep83 Cep97 Cers5 Cert1 Cfap184 Cfap299 Cfap45 Cfap57 Cfap61 Cfap65
Cfap97 Cflar Cgnl1 Cgref1 Chac2 Chchd7 Chd3 Chd4 Chd6 Chd9 Chek1 Chek2 Chfr Chic2 Chka Chmp4b Chmp6 Chmp7 Chn2 Chp1 Chp2 Chpf Chpt1 Chrdl2 Chrna6
Chrna7 Chst14 Chst2 Chst8 Chsy3 Chtf18 Chtf8 Chuk Cib1 Cib2 Cic Cinp Cirbp Cisd2 Cisd3 Cited2 CK137956 Ckap4 Cks2 Clcc1 Clcn2 Cldn12 Cldn15 Cldn5 Cldnd1
Clec10a Clec14a Clec2l Clic4 Clip3 Clk2 Clk3 Cln6 Cln8 Clock Clp1 Clpp Clptm1 Clptm1l Clpx Clstn1 Cltb Cltc Cluh Clybl Cmas Cmbl Cmip Cmklr1 Cmtm3
Cmtm4 Cmtm6 Cmtm7 Cmtm8 Cmtr1 Cmtr2 Cndp2 Cnep1r1 Cnih4 Cnksr3 Cnn3 Cnnm1 Cnnm3 Cnot11 Cnot4 Cnot6 Cnot6l Cnot7 Cnot8 Cnp Cnppd1 Cntfr Coa7 Coasy Cobl
Cobll1 Coch Cog3 Cog4 Col12a1 Col13a1 Col1a1 Col1a2 Col4a1 Col4a2 Col4a5 Col5a1 Colec12 Commd3 Cop1 Coprs Cops2 Cops6 Cops7b Cops8 Copz2 Coq10b Coq2 Coq5 Coro1b
Coro1c Coro2b Cox14 Cox18 Cox20 Cox5a Cox5b Cox5b-ps Cox6b2 Coxfa4 Cpd Cpeb2 Cpeb3 Cplane1 Cplx3 Cpm Cpn1 Cpne8 Cpped1 Cpq Cpxm1 Cpxm2 Cracdl Cracr2b Crb2
Crbn Crebl2 Crebzf Crim1 Crip2 Crkl Crls1 Crtac1 Crtap Crtc1 Crtc2 Cry1 Cry2 Cryzl1 Csdc2 Csde1 Csf1 Csnk1a1 Csnk1e Csnk1g1 Csnk2a1 Csnk2a2 Cspg4 Csrp1 Csrp2
Ctbp2 Ctcf Ctdsp2 Ctdspl Ctdspl2 Ctf1 Ctnna1 Ctnnal1 Ctnnbip1 Ctsc Ctsf Cttnbp2 Cttnbp2nl Ctu2 Ctxn3 Cul1 Cul2 Cul3 Cul5 Cux1 Cux2 Cx3cl1 Cxcl12 Cxxc4 Cyb561d1
Cyb5r3 Cybc1 Cyfip1 Cyhr1 Cyld Cyp1b1 Cyp2d22 Cyp2s1 Cyp46a1 Cyp4f13 Cyp4f16 Cyp4f17 Cyren Cyria Cyth1 Cyth3 D16Ertd472e D17H6S53E D630045J12Rik D7Ertd443e Dab1 Dab2 Dab2ip Dach1 Dact1
Dalrd3 Dap Dap3 Dapk1 Dapk3 Dazap1 Dbf4 Dbi Dbn1 Dbndd2 Dbp Dcaf1 Dcaf10 Dcaf11 Dcaf17 Dcaf5 Dcaf8 Dcbld1 Dcbld2 Dcdc2a Dclk2 Dclk3 Dclre1b Dcp1a Dcp2
Dcph1 Dcps Dctn1 Dctn4 Dctn6 Dcun1d3 Dcun1d4 Ddb1 Ddb2 Ddhd2 Ddias Ddit3 Ddit4 Ddost Ddr1 Ddx1 Ddx10 Ddx19a Ddx19b Ddx23 Ddx27 Ddx31 Ddx3x Ddx42 Ddx46
Ddx50 Ddx52 Ddx55 Ddx6 Decr1 Decr2 Dedd Degs1 Dek Dennd1a Dennd1b Dennd4b Dennd4c Dennd5a Dennd5b Depdc5 Derl3 Derpc Des Desi2 Det1 Dexi Dffb Dgat1 Dgcr2
Dgke Dgkg Dgkz Dguok Dhdh Dhodh Dhrs1 Dhrs11 Dhrs3 Dhx29 Dhx35 Dhx38 Dhx40 Diablo Diaph1 Dido1 Dimt1 Dip2a Dip2c Dipk1a Dipk1b Dipk1c Dipk2a Diras2 Dixdc1
Dkc1 Dkk1 Dkk2 Dlc1 Dlec1 Dlg1 Dlg3 Dlg4 Dlg5 Dlgap3 Dlgap4 Dlgap5 Dll1 Dlx5 Dmac1 Dmac2 Dmd Dmpk Dmrt2 Dmrt3 Dnaaf19 Dnai3 Dnai4 Dnai7 Dnaja1
Dnajb4 Dnajb5 Dnajc1 Dnajc11 Dnajc14 Dnajc17 Dnajc2 Dnajc21 Dnajc30 Dnajc6 Dnajc7 Dnajc9 Dnal4 Dnase1l1 Dnase2a Dnm1 Dnm3 Dnmt3a Dnmt3b Dock1 Dock10 Dock11 Dock4 Dock5 Dock9
Dok1 Dok5 Dok7 Dolk Dop1a Dpf1 Dpf3 Dph5 Dpp8 Dpy19l4 Dpysl2 Dpysl5 Dr1 Draxin Drc10 Drosha Drp2 Dsel Dsp Dst Dstn Dtnb Dtwd1 Dus2 Dusp10
Dusp14 Dusp15 Dusp2 Dusp22 Dusp6 Dusp7 Dvl3 Dym Dync1i1 Dync1li1 Dynll1 Dynll2 Dynlt1 Dyrk1a Dyrk1b Dyrk2 E130116L18Rik E2f1 E2f3 E2f4 E2f7 E4f1 Eaf1 Ears2 Ebna1bp2
Ece1 Echdc1 Echdc3 Echs1 Eci2 Eda Edc3 Edf1 Edn2 Edrf1 Eea1 Eef1a1 Eef1akmt1 Eef2k Eefsec Eepd1 Efcab14 Efcab3 Efcc1 Efemp1 Efhc1 Efhd2 Efnb2 Efnb3 Efs
Eftud2 Egfr Egln1 Egln2 Egr1 Ehbp1 Ehhadh Ei24 Eif1 Eif1a Eif1b Eif2ak1 Eif2b1 Eif2b3 Eif2s1 Eif3e Eif3i Eif4a1 Eif4a2 Eif4e3 Eif4ebp1 Eif4ebp2 Eif4g2 Eif5a Eif5b
Elac1 Elapor2 Elf1 Elf2 Elf4 Elk4 Ell Ell2 Elmo1 Elmo2 Elmod2 Eloa Elob Elovl2 Elovl6 Elp1 Elp3 Elp4 Emc6 Emc9 Eme1 Emg1 Emilin1 Eml1 Eml3
Eml4 Emp2 Emp3 Emx2 Enah Enc1 Endog Endou Enpep Enpp1 Entpd1 Entpd5 Entpd6 Entr1 Entrep3 Eogt Eomes Ep300 Ep400 Epas1 Epb41 Epb41l1 Epb41l2 Epb41l3 Epb41l4b
Epb41l5 Epha2 Epha3 Epha5 Ephb1 Ephb2 Ephb3 Epn1 Epn3 Epo Eprs1 Eps15 Eps8 Erbb2 Erbb3 Erbin Erfe Ergic1 Ergic3 Eri3 Erich2 Erlin1 Ermp1 Ern1 Erp29
Errfi1 Esco2 Esd Esrp2 Esrrb Esyt1 Esyt2 Etfa Etfrf1 Ets1 Ets2 Etv1 Etv4 Etv5 Etv6 Eva1a Eva1b Evc2 Evpl Ewsr1 Exd1 Exo5 Exoc3l4 Exoc7 Exog
Exosc7 Ext1 Extl2 Extl3 Eya1 Eya2 Ezr Fa2h Faap100 Faap20 Fabp5 Fads1 Fads2 Fads3 Faf1 Fah Fam110b Fam114a1 Fam120a Fam120c Fam124a Fam131a Fam13b Fam162a Fam168a
Fam168b Fam171b Fam184a Fam193a Fam193b Fam199x Fam20c Fam216a Fam217b Fam220a Fam221b Fam222a Fam222b Fam227b Fam234a Fam241b Fam3a Fam3c Fam43a Fam76a Fam78a Fam78b Fam81a Fancb Fancc
Far1 Farp2 Fars2 Fasn Fastkd3 Fat1 Fat2 Fbh1 Fbln1 Fbn2 Fbrsl1 Fbxl14 Fbxl16 Fbxl17 Fbxl19 Fbxl20 Fbxl3 Fbxl8 Fbxo11 Fbxo21 Fbxo24 Fbxo3 Fbxo4 Fbxo45 Fbxo46
Fbxo5 Fbxo7 Fbxw17 Fbxw7 Fcf1 Fcho1 Fchsd2 Fem1b Fem1c Fermt2 Ferry3 Fetub Ffar4 Fgd4 Fgf16 Fgf18 Fgf20 Fgf9 Fgfr1 Fgfr2 Fgfr3 Fhip1b Fhl1 Fhl2 Fhod3
Fign Fip1l1 Fitm2 Fiz1 Fkbp5 Fkbp9 Fktn Flii Flot1 Flot2 Flrt1 Flrt2 Flt3l Flvcr1 Flvcr2 Flywch1 Flywch2 Fmn1 Fmo4 Fmo5 Fmo6 Fn3k Fndc10 Fndc3a Fndc3b
Fndc4 Fnip2 Fntb Focad Folr1 Fos Fosl2 Foxc1 Foxd2 Foxf1 Foxk1 Foxn2 Foxn3 Foxo1 Foxo3 Foxo4 Foxo6 Foxp1 Foxp4 Foxs1 Frat1 Frat2 Frem1 Frem3 Frk
Frmd4a Frmd4b Frmd6 Frmpd1 Frs2 Frs3 Fry Fstl1 Fstl3 Fstl5 Furin Fut10 Fut8 Fxr1 Fxyd5 Fxyd6 Fyco1 Fyttd1 Fzd1 Fzd2 Fzd4 Fzd5 Fzd7 G2e3 G430095P16Rik
G6pc2 G6pc3 Gaa Gab1 Gab2 Gabarapl1 Gabarapl2 Gabbr1 Gabpb1 Gabra1 Gabrb3 Gabrd Gabrr2 Gad1 Gad2 Gadd45a Gadd45g Gale Galk1 Galk2 Galnt1 Galnt12 Galnt7 Galntl6 Gan
Ganab Gar1 Garem1 Garin1b Garre1 Gars1 Gart Gas1 Gas7 Gata2 Gata4 Gata5 Gatad2a Gatad2b Gatb Gatc Gatd1 Gba2 Gcc2 Gclm Gcnt2 Gdf10 Gdf6 Gdpd2 Gdpgp1
Gemin8 Gen1 Gfer Gfod1 Gfod2 Gfra2 Gga2 Ggct Ggh Ggn Ggnbp2 Ghitm Gid4 Gid8 Gigyf2 Gin1 Ginm1 Gins1 Gipc1 Git1 Git2 Gja3 Gjc1 Gkap1 Glb1l3
Gldc Gldn Gli3 Glipr2 Glis1 Glis2 Glmn Glrx2 Gls2 Gltp Glud1 Gm10549 Gm10577 Gm10643 Gm10722 Gm10762 Gm10840 Gm10941 Gm10959 Gm11175 Gm15737 Gm16253 Gm19426 Gm20518 Gm20521
Gm20695 Gm20696 Gm21719 Gm21985 Gm266 Gm26965 Gm28047 Gm29394 Gm29427 Gm37988 Gm42878 Gm43552 Gm49486 Gm5113 Gm527 Gm5464 Gm6034 Gm6658 Gm7008 Gm9837 Gm9955 Gmds Gmeb2 Gmfb Gmpr
Gna12 Gna13 Gnai1 Gnao1 Gnaq Gnas Gnb4 Gne Gng12 Gnl1 Gnl2 Gnl3l Gnpda1 Gnpnat1 Golga1 Golga7 Gopc Gorasp1 Gosr1 Got1 Gpam Gpat3 Gpatch1 Gpatch11 Gpatch8
Gpbp1l1 Gpc1 Gpd1 Gpd2 Gphn Gpn3 Gpr137b Gpr137c Gpr146 Gpr153 Gpr157 Gpr162 Gpr173 Gpr176 Gpr39 Gpr45 Gpr63 Gpr75 Gprc5a Gprc5c Gpsm2 Gpsm3 Gramd1a Gramd1b Gramd4
Grap Grb10 Grb14 Grb2 Grb7 Grcc10 Greb1 Grhl1 Gria2 Gria3 Grifin Grik3 Grip2 Gripap1 Grk2 Grk6 Grm7 Grm8 Grn Grsf1 Grwd1 Gsap Gsdmd Gse1 Gskip
Gsn Gspt1 Gss Gstm1 Gstm4 Gsto1 Gtf2b Gtf2h2 Gtf2h3 Gtf2ird1 Gtf3c4 Gtpbp6 Gucd1 Gucy1a1 Gxylt2 H13 H2-T22 H2ax H2az1 H3-3a H4c1 H60b Hacd1 Hacd2 Hacd3
Hace1 Hadha Hadhb Hagh Hapln3 Has2 Haus3 Haus8 Hbegf Hbs1l Hcar1 Hcfc2 Hck Hdac1 Hdac4 Hdac5 Hdac7 Hdgfl3 Hdhd3 Hdhd5 Hdlbp Heatr1 Heatr5b Heca Hectd1
Hectd2 Hecw2 Heg1 Helz Hephl1 Herc1 Herc2 Herc3 Herc4 Hes1 Hexim1 Hexim2 Heyl Hfm1 Hgs Hibadh Hic1 Hic2 Hif1a Hip1 Hipk2 Hivep1 Hmces Hmg20b Hmga2
Hmgb1 Hmgcs1 Hmgn2 Hmgn3 Hmox2 Hnrnpa2b1 Hnrnpa3 Hnrnpc Hnrnpd Hnrnpf Hnrnph1 Hnrnpk Hnrnpl Hnrnpu Hnrnpul1 Homer1 Homer2 Homez Hoxa10 Hoxa2 Hoxa4 Hoxa5 Hoxa6 Hoxa7 Hoxa9
Hoxb2 Hoxb8 Hoxb9 Hoxc9 Hoxd3 Hoxd4 Hp1bp3 Hpca Hpcal1 Hpcal4 Hpdl Hpf1 Hpn Hps6 Hpse Hr Hras Hrct1 Hrh1 Hs2st1 Hs3st3a1 Hs3st3b1 Hs3st6 Hs6st1 Hscb
Hsd11b2 Hsd17b10 Hsf2 Hsf4 Hsp90aa1 Hsp90ab1 Hsp90b1 Hspa12b Hspa13 Hspa2 Hspa4 Hspa4l Hspa5 Hspa9 Hspb1 Hspb7 Hspb8 Hspbap1 Hspd1 Hspe1 Htr1d Htr2b Htra1 Htra2 Hus1
Hyal2 Hycc2 Hyi Iba57 Ice1 Icosl Id1 Id3 Id4 Idh3b Idnk Ier3 Iffo1 Ifi30 Ifitm1 Ifitm10 Ifnar1 Ifngr1 Ifrd1 Ift122 Ift25 Ift46 Ift57 Ift88 Igf1r
Igf2 Igf2bp1 Igf2bp2 Igfbp2 Igfbp4 Igfbp6 Igsf11 Igsf8 Ikbip Ikbke Ikbkg Ikzf2 Ikzf5 Il10 Il10rb Il11ra1 Il12a Il13ra1 Il17rc Il1r1 Il1rap Il1rl2 Il1rn Il33 Il3ra
Il4ra Il6ra Il7 Ildr2 Ilf3 Ilrun Immp1l Immt Imp3 Impdh1 Impdh2 Inafm2 Inca1 Inf2 Ing3 Ing5 Inha Inhbb Inip Inka1 Inka2 Ino80 Inpp1 Inpp4a Inpp5a
Inpp5b Inpp5e Inpp5f Inppl1 Insig2 Insl6 Insr Insyn2a Ints2 Ints3 Ints6l Ip6k2 Ipmk Ipo4 Ipo8 Ipo9 Iqank1 Iqcg Iqch Iqgap1 Iqgap2 Iqgap3 Iqub Irak2 Irak4
Irf2 Irf2bp2 Irf2bpl Irf3 Irgm1 Irgq Irs1 Irs3 Irx2 Irx3 Isg20l2 Islr Ism1 Isoc2a Isoc2b Isyna1 Itga2b Itga3 Itga5 Itga6 Itgav Itgb1 Itgb5 Itgb8 Itm2b
Itpk1 Itpkb Itpr2 Itpr3 Itsn1 Ivns1abp Jade1 Jade2 Jade3 Jag1 Jak2 Jarid2 Jdp2 Jmjd1c Jmjd6 Josd1 Jph1 Jph3 Jph4 Jpt2 Jun Junb Kalrn Kank2 Kansl1l
Kat2a Kat6a Kat6b Kat7 Kbtbd2 Kbtbd3 Kcmf1 Kcna3 Kcnab2 Kcnb1 Kcnb2 Kcnd2 Kcnd3 Kcng2 Kcnh1 Kcnh2 Kcnh6 Kcnip3 Kcnj10 Kcnj12 Kcnj2 Kcnj8 Kcnk12 Kcnk3 Kcnmb4
Kcnn2 Kcnq3 Kcnq4 Kcns2 Kcns3 Kctd1 Kctd12 Kctd15 Kctd20 Kctd6 Kctd8 Kctd9 Kdm1a Kdm2b Kdm3a Kdm4a Kdm4c Kdm5c Kdm7a Kdm8 Kdsr Keap1 Khnyn Khsrp Kiaa1522
Kif14 Kif17 Kif1a Kif1c Kif20b Kif21a Kif21b Kif23 Kif26a Kif2a Kif2c Kif6 Kif7 Kifc1 Kifc5b Kirrel1 Kirrel2 Klc1 Klc2 Klc3 Klf10 Klf13 Klf16 Klf3 Klf4
Klf7 Klf9 Klhdc1 Klhdc2 Klhl10 Klhl13 Klhl2 Klhl29 Klhl42 Klhl7 Klhl8 Klhl9 Klrb1a Kmt2a Kmt2b Kmt2e Kmt5a Kmt5c Kntc1 Kpna1 Kpna2 Kpna3 Kpna4 Kpnb1 Kptn
Kras Krcc1 Kremen1 Kremen2 Krr1 Krt15 Krt19 Krt36 Krt7 Krt9 Ksr1 Ktn1 Kxd1 L1cam L3mbtl3 L3mbtl4 Lacc1 Lama1 Lama3 Lama4 Lama5 Lamb1 Lamb2 Lamc1 Lamc3
Lamp1 Lamtor2 Lap3 Laptm4b Large1 Large2 Larp1 Larp4 Larp4b Larp6 Lasp1 Lats1 Lats2 Lax1 Layn Lbhd2 Lbr Lck Lclat1 Lcmt1 Lcor Ldaf1 Ldb1 Ldb2 Ldha
Ldhb Ldlr Ldlrad3 Ldlrad4 Ldlrap1 Lef1 Lemd2 Lemd3 Leo1 Letm2 Letmd1 Lfng Lgals3 Lgi2 Lgi3 Lgr6 Lhfpl6 Lhx2 Lhx4 Lig4 Lima1 Limch1 Limd2 Limk2 Lims1
Lin37 Lin54 Lin7b Lin9 Lingo1 Lipe Litaf Llgl1 Llgl2 Lman2l Lmbrd1 Lmbrd2 Lmcd1 Lmnb1 Lmntd1 Lmo4 Lnpep Lnpk Lox Loxl3 Lpcat1 Lpgat1 Lpin2 Lpp Lratd1
Lrba Lrch1 Lrch4 Lrfn2 Lrif1 Lrig1 Lrig3 Lrp1 Lrp10 Lrp2 Lrp3 Lrp4 Lrp5 Lrp8 Lrr1 Lrrc1 Lrrc10b Lrrc14 Lrrc24 Lrrc4 Lrrc42 Lrrc49 Lrrc56 Lrrc58 Lrrc72
Lrrc73 Lrrc75a Lrrc8a Lrrc8b Lrrc8c Lrrc8d Lrrc9 Lrrcc1 Lrrfip1 Lrrfip2 Lrrk1 Lrtm2 Lsm11 Lsm14a Lsm14b Lsm2 Lsp1 Lta4h Ltbp4 Ltbr Luc7l2 Luc7l3 Lurap1 Luzp1 Lxn
Ly6h Ly96 Lypd6 Lypla1 Lypla2 Lyrm1 Lyrm4 Lyrm9 Lysmd2 Lyst Mab21l3 Macf1 Macir Maco1 Macroh2a1 Mad2l1 Mad2l2 Maea Mafb Mafk Mageb3 Magi3 Malsu1 Malt1 Mamdc2
Maml3 Mamstr Man1a2 Man1b1 Manba Mansc4 Map1a Map1b Map1lc3a Map1lc3b Map2k4 Map3k1 Map3k10 Map3k12 Map3k2 Map3k20 Map3k4 Map3k7 Map3k8 Map4k2 Map4k4 Map7d1 Mapk1 Mapk12 Mapk1ip1
Mapk1ip1l Mapk3 Mapk6 Mapk8ip3 Mapkap1 Mapkapk2 Mapkapk5 Mapre2 Mapre3 Mapt Marchf10 Marchf5 Marchf7 Marchf9 Marcks Mark4 Mars2 Marveld1 Marveld2 Maskbp3 Mast1 Mast2 Mastl Matn2 Mb21d2
Mbd2 Mbd4 Mbd5 Mbd6 Mblac2 Mbnl1 Mboat7 Mbtd1 Mbtps1 Mcam Mcc Mcee Mcf2 Mcf2l Mcm2 Mcm4 Mcm7 Mcm8 Mcoln1 Mcph1 Mcrs1 Mctp2 Mcur1 Mdfi Mdh1
Mdm2 Me1 Med12l Med14 Med21 Med22 Med7 Med9 Mef2c Mef2d Megf8 Megf9 Meis1 Meis2 Memo1 Men1 Mepce Mertk Mesd Metap1 Metap1d Metrnl Mettl2 Mettl23 Mettl25b
Mettl27 Mettl3 Mettl6 Mettl8 Mex3b Mex3c Mex3d Mfap3l Mfge8 Mfn1 Mfsd11 Mgam Mgat1 Mgat3 Mgat5 Mgme1 Mgmt Mgp Mgrn1 Mia3 Mib1 Mical1 Micall1 Micall2 Micos10
Micu1 Mid1ip1 Mideas Mief1 Mier1 Mier2 Mier3 Mink1 Mipep Mitd1 Mix23 Mknk1 Mknk2 Mlec Mlf2 Mllt1 Mllt10 Mllt11 Mlxip Mmab Mmd Mme Mmgt2 Mmp14 Mmp16

Transcription factor: Wt1 (WT1 transcription factor)
